PRRX1 (paired related homeobox 1)
Homo sapiens, ChEA3 tissue library, breast

Content: genes co-expressed with the factor in samples of this tissue

Co-expressed genes (300):
C1S THBS2 CTSK MMP2 PDGFRB OLFML2B COL1A2 MXRA5 PCOLCE C1R DCN COL6A1 NID1 PDGFRA ADAMTS2 COL3A1 LUM CRISPLD2 COL5A2 LAMA4 SERPINF1 COL6A2 SPARCL1 JCAD SERPING1
TMEM119 TCF4 ANTXR1 ISLR CTSO COL6A3 COL1A1 SFRP2 RGL1 AEBP1 IL1R1 GLT8D2 GAS1 TIMP2 FBN1 EFEMP2 SPON1 EMILIN1 CCDC80 ADAM12 COL14A1 PCDH18 SH3PXD2B CNRIP1 LRRC15
FGF7 SLCO2B1 COL5A1 ANGPTL2 RCN3 CD93 VCAM1 PLPP3 BGN CTHRC1 COL8A2 ITGBL1 OMD KCTD12 DPYSL3 IGFBP7 PODN PDGFRL POSTN SPARC CDH11 TSHZ3 LRRC17 MFAP4 FIBIN
GIMAP8 CCN4 RECK C1QC ADGRL4 DDR2 PECAM1 GEM OGN SFRP4 ANGPTL1 CILP CPXM2 SSC5D ZNF521 PLSCR4 THY1 OLFML1 LAMA2 MXRA8 C1QTNF5 COL4A1 ZCCHC24 FSTL1 DACT1
TMEM204 ECM2 ACVRL1 LHFPL6 CD34 CD248 SSPN COL15A1 LDB2 MAFB CPZ PLVAP ITGA1 KDR PTGIS FLT1 C1QB CXCL12 FILIP1L ASPN CSF1R ADGRA2 TBC1D2B ANK2 ADAM33
PDZRN3 HLA-DRB1 CMKLR1 AMY1C FBLN1 JAM2 HIC1 LPAR6 TBX15 GIMAP6 C1RL TIMP3 COL16A1 CLEC11A CYBRD1 ZEB2 NID2 COL5A3 RNASE1 ECSCR IRAG1 MS4A4A CLEC14A SMOC2 STAT2
COL4A2 HLA-DRA IGSF10 KLF9 H6PD IGF1 SRPX2 PLPP1 FBXL7 FPR3 ENG SLIT3 VSIG4 CYGB RUNX1T1 GIMAP1-GIMAP5 ARHGAP31 ENPP2 ARHGEF25 CFH LHFPL2 SELENOP LAMB1 HLA-DPA1 ABI3BP
GPNMB P4HA3 MMP19 GAS7 RHOJ WNT2 HTRA3 NHSL2 PPP1R12B C1QTNF3 COL10A1 BTN3A3 PTPRB DPT FCGRT MMP14 CMTM3 CD163 GPR34 EBF1 ZFP36L1 MEDAG ZEB1 DCHS1 LMCD1
NBL1 DPP4 DIPK2B SCARF2 APOL3 A2M MEOX2 CD302 MXRA5Y FAP FKBP7 TEK FMNL3 SELENON LRP1 DENND5A MMP23A PMP22 GPX7 PLEKHO2 ENPEP EPB41L2 APOL1 SRPX GASK1B
CDH5 VCAN PLXNC1 CALD1 THBS4 CCL14 S1PR1 NFATC4 FCGR3A ACTA2 CD74 SELENOM STAB1 SGCD TMEM176B GLIPR2 C11orf96 PDGFD MRGPRF NPR2 ISM1 ITGA11 SKI FNDC1 STEAP2
FBLN2 C1QTNF7 SPRY1 RFX8 KANK2 BCL6B HEYL MRC1 FBLN5 LBH RAMP2 CYYR1 PCDH12 TCN2 RNF144A NREP LMOD1 RPS6KA2 GYPC PARVA CACNA1C GXYLT2 PRDM1 FAM20A NFIA
RAB3IL1 PLN DLL4 RHOQ LOXL1 SVEP1 ARHGAP1 SNRK FBXO32 EDNRB LGMN HLA-DQB1 PLAGL1 CYP7B1 B3GNT9 LYVE1 EMCN HLA-DOA CRTC3 SNED1 RP11-1166P10.8 FOLR2 ADAMTS5 APOLD1 ARHGEF40
